# UBAP2

Organism: Homo sapiens
Source: miEAA, NPInter mature

microRNAs (8):
hsa-miR-370-3p hsa-miR-670-5p hsa-miR-28-3p hsa-miR-382-5p hsa-miR-3139 hsa-miR-708-3p hsa-miR-668-3p hsa-miR-488-3p
